Organism: Mus musculus
Source: Rat Genome Database disease ontology annotations
Evidence codes: IAGP association of genotype and phenotype; ISO sequence orthology

Genes annotated directly (19):
- Acvr1 (activin A receptor, type 1): disease progression, ISO PMID:32641001
- Agpat1 (1-acylglycerol-3-phosphate O-acyltransferase 1): ISO from CTD PMID:28553957
- Apoe (apolipoprotein E): susceptibility, ISO PMID:15939044
- Cacna1a (calcium channel, voltage-dependent, P/Q type, alpha 1A subunit): ISO from CTD PMID:25706626
- Clu (clusterin): ISO PMID:16639006; ISO PMID:18806885; ISO PMID:19182256; 1 more
- Edn1 (endothelin 1): ISO PMID:15031170
- Eln (elastin): ISO PMID:7777294
- Gstm1 (glutathione S-transferase, mu 1): susceptibility, ISO PMID:18334963
- Gstt1 (glutathione S-transferase, theta 1): ISO PMID:18055805 | susceptibility, ISO PMID:21151336
- Loxl1 (lysyl oxidase-like 1): IAGP from MouseDO; IAGP PMID:19029039; ISO from ClinVar; 8 more | susceptibility, ISO from OMIM
- Ltbp2 (latent transforming growth factor beta binding protein 2): ISO from ClinVar PMID:23401661
- Lyst (lysosomal trafficking regulator): IAGP from MouseDO
- Pomp (proteasome maturation protein): ISO from CTD PMID:28553957
- Pon1 (paraoxonase 1): ISO PMID:19628957
- Rbms3 (RNA binding motif, single stranded interacting protein): ISO from CTD PMID:28553957
- Sod2 (superoxide dismutase 2, mitochondrial): ISO PMID:18055805; ISO PMID:23805041
- Stra6 (stimulated by retinoic acid gene 6): ISO PMID:30986821
- Tlcd5 (TLC domain containing 5): ISO from CTD PMID:28553957
- Tlr4 (toll-like receptor 4): susceptibility, ISO PMID:22831837

Shown not to apply (9):
- Cav1 (caveolin 1, caveolae protein): no association, ISO PMID:20835238
- Clu : no association, ISO PMID:19182256
- Gstm1 : no association, ISO PMID:16020292
- Gstt1 : no association, ISO PMID:16020292
- Loxl1 : no association, ISO PMID:23288989
- Mmp1a (matrix metallopeptidase 1a (interstitial collagenase)): no association, ISO PMID:20808730
- Mmp1b (matrix metallopeptidase 1b (interstitial collagenase)): no association, ISO PMID:20808730
- Mmp9 (matrix metallopeptidase 9): no association, ISO PMID:20808730
- Optn (optineurin): no association, ISO PMID:16020311

Disease: exfoliation syndrome
A phacogenic glaucoma that is characterized by open-angle glaucoma related to deposition of extracellular fibrillar material in anterior segment structures, which blocks aqueous fluid outflow, raises intraocular pressure, and leads to eventual optic nerve atrophy and visual field loss. Exfoliation syndrome has symptom progressive decreased vision, especially peripheral vision. Exfoliation syndrome is caused by age-related deposition of fibrillar material in anterior segment structures.
Identifier: DOID:13641
Synonyms: exfoliation glaucoma; exfoliation syndromes; Exfoliative Syndrome; exfoliative syndromes; Glaucoma Capsulare; LOXL1-RELATED CONDITION
Parent terms: is a phacogenic glaucoma; is a syndrome; is a iris disease
